Gene set: Ciguatera fish poisoning
Species: Homo sapiens
Database: Enrichr library Rare Diseases AutoRIF ARCHS4 Predictions
Set type: genes associated with a disease
Resource: https://amp.pharm.mssm.edu/geneshot/

Genes (200):
TP53INP2, HGD, APOC4-APOC2, GPR137B, ACP2, MST1, PLG, POR, ALB, CXCL16, CFI, IQSEC1, SLC66A2, ADORA2A, PLEKHM2, FCGRT, ADH6, RNF19B, SERPINA1, LILRB5, ALDH2, GJB1, SIGLEC1, CTSA, ANG,
F5, CRYL1, FGG, APOH, PSAP, SIRPA, C1QA, CST3, ALDH1L1, SELENOP, NUCB1, FLVCR2, GRINA, C2orf72, AGXT, C1RL, TMEM127, CFB, PFKFB3, BCL3, ARHGEF10L, SIGLEC9, CFHR5, LILRB2, CD14,
MAN2B1, ITIH4, CTSH, TLR2, TOLLIP, GCKR, CTSB, ARHGAP31, UNC93B1, AMPD3, ITIH1, CEBPB, IRAK2, NDRG2, SLCO2B1, HPX, NAPA, HCK, C1QC, SUSD6, HPR, FMO5, LYNX1, ATP6V0D1, ICAM1,
TYMP, SPSB1, DHX58, DNAJB2, PLAUR, ARG1, EPHX1, UGT2B10, TNFRSF1B, GAS7, ACSL1, GK, CYP27A1, RALGDS, WBP2, LILRB4, TMT1A, SLC43A2, SLC25A18, ATP6V1B2, C4A, NPL, CES1, HPN, CYP2C8,
A2M, H6PD, C4BPA, BCL6, LDHD, C8A, PROC, MST1P2, SERPING1, FTL, ORM1, PILRA, TNIP1, OSCAR, C3AR1, CTSZ, PC, GAA, VTN, TPP1, F11, FGA, HNMT, IGSF8, ITIH2,
SOCS3, SLC38A3, NINJ1, MBL2, ASGR1, MGAT1, RASSF4, CP, ORM2, FGB, HGFAC, SLC2A6, SEC16B, ASAH1, SCPEP1, MAOB, SLC15A3, ST6GALNAC6, CCR5, GPR84, SQOR, SDS, ITM2B, SPRYD3, C4B,
APOC1, PAH, SERPINF2, ACAA1, ABR, APOA5, PLEKHB1, F2, HP, TF, MMP19, GRN, MAT1A, GSN, TOM1, LRG1, SERPIND1, CTSD, EHD1, RP5-966M1.6, FGL1, ITIH3, C8B, PLD3, ALDH4A1,
PROS1, CD68, FTCD, VSIG4, CPB2, SCN1B, C2, AMBP, CSF1R, C4B_2, ZC3H12A, F7, APOE, MAP1LC3A, CD163, AGT, SERPINA3, MRAS, ACSM5, C6, ASGR2, MAPRE3, TMBIM1, IRF9, ARL8A
